Gene list: mitotic chromosome segregation variant WBPhenotype:0001378
Species: Caenorhabditis elegans
Database: WormEnrichr library RNAi Phenotypes WormBase 2018
Set type: genes associated with a phenotype

Genes (17):
bir-1, capg-2, air-2, ego-1, cks-1, hcp-1, cls-2, csr-1, hcp-2, kle-2, enpl-1, ify-1, lmn-1, npp-10, drh-3, ekl-1, tlk-1
